# Polymorphous low-grade adenocarcinoma

Organism: Homo sapiens
Source: Enrichr library Rare Diseases GeneRIF Gene Lists
Set type: genes associated with a disease
Resource: https://www.ncbi.nlm.nih.gov/gene/about-generif

Genes (27):
DNMT1, DNMT3A, EPCAM, ERBB2, ITGB1, ITGB3, ITGB4, KLK13, KLK8, KRT20, KRT7, LGALS3, LYZ, MCM2, MYB, NES, NFIB, PLAG1, PRKD1, PRKD2, PRKD3, SCGB2A2, SERPINB5, TP53, TP63,
VIM, WT1
